# PMC10178682__F1

Organism: Homo sapiens
Source: Harmonizome dataset PFOCR Pathway Figure Associations 2024
Set type: pathway
Association: protein-pathway associations extracted from figures in published literature
Measurement: association by literature curation

Simplified picture of cancer metabolism (Pathway Figure Optical Character Recognition, )

Genes (8):
CS, FH, GLS, GOT2, GPT2, HK2, SLC1A5, SLC7A5

Study: PMC10178682
Link: https://pfocr.wikipathways.org/figures/PMC10178682__F1.html
